Organism: Homo sapiens
Source: DGIdb

Targets (5):
- CHRM1 (cholinergic receptor muscarinic 1): inhibitor; GuideToPharmacology
- CHRM2 (cholinergic receptor muscarinic 2): inhibitor; GuideToPharmacology
- CHRM3 (cholinergic receptor muscarinic 3): inhibitor; GuideToPharmacology
- CHRM4 (cholinergic receptor muscarinic 4): inhibitor; GuideToPharmacology
- CHRM5 (cholinergic receptor muscarinic 5): inhibitor; GuideToPharmacology

Compound: ML381
